Organism: Homo sapiens
Source: ChEA3 tissue library, liver
Content: genes co-expressed with the factor in samples of this tissue

Co-expressed genes (299):
PARP9, XAF1, DHX58, OAS2, DTX3L, BTN3A3, TRIM66, PAN2, IFI44, MX1, HERC5, HERC6, OAS3, PARP14, HDAC6, APOL3, IFIH1, TRPV1, DGLUCY, IFIT1, TNFSF10, IFIT3, DDX60, UBAP1L, IFI44L,
JMJD7-PLA2G4B, TRANK1, APOL6, DCAF8, CMTR1, TMEM198B, OASL, MTMR4, USP18, BATF2, RP5-966M1.6, PLXNB1, IRF9, DDX60L, OAS1, GSDMB, BTN3A1, CXCL10, IFNLR1, RIGI, TRIM14, RAPH1, CYP4F3, SMTNL1, TRIM22,
TRIM25, ZNF224, SLCO2B1, LIPG, SAMD9L, RSAD2, SNX1, ECHDC2, XDH, IFIT2, LRRC3, SS18L1, GTF2IP20, ZKSCAN1, GGCX, GOLGA8N, UBA7, ZNF700, PARP12, ACOX2, RANBP10, C1RL, CMPK2, ZNFX1, NUGGC,
EIF2AK2, GOLGA2P5, ABCG5, PDE8A, DBH, RP11-359I18.1, DNAH1, GOLGA8B, SEC31B, RNASE13, FAM111A, CECR2, UROC1, PNPLA7, RBM6, PHAF1, RIPK1, MTCYBP21, C2orf72, STX16, ENTPD5, STAG3L5P, RAP2C, SUOX, GBP4,
CYP4V2, ABCG8, GPBP1L1, PPARA, ANGEL1, DNHD1, C1S, SFXN5, EPSTI1, MUM1, MST1, STAT6, MOV10, HELZ2, SLC6A1, NSUN5P1, ARHGEF10L, CELF1, BDH1, WDR59, ZXDC, GNAO1, ADHFE1, CLSTN3, STAT1,
EP400P1, FMO3, LIG4, SLC16A2, MYORG, CTSO, ABCC6, SHFL, GHR, ISG15, SLC22A7, CPSF7, SLC25A28, UBE2L6, ZBTB48, IFIT5, AFM, AZGP1P1, PAH, DHTKD1, RTP4, DCAF5, CBX7, NBPF8, C1R,
SLC6A12, OGDHL, TF, IL11RA, TEF, CXCL11, KLHDC10, DCUN1D4, PHKA2, PHF8, CRIPAK, ACAD10, AC005336.4, FAM193B, MAT1A, AHSA2P, MTARC2, MYO18A, CFB, ACACB, RP11-125O5.2, MST1P2, PHF11, LPAL2, SERPINF2,
MX2, CGNL1, SH3BP2, TTC31, PALMD, MTTP, SLC9A8, CAMKK2, TLR3, ENPEP, NDRG2, GRAMD1C, PRKAB2, ABCD4, KLKB1, PCMTD2, RXRB, CIRBP, ESRP2, RP4-641G12.3, SLC6A16, NHLRC3, C3P1, SLC25A27, IL13RA1,
SYNE3, FTOP1, SLC38A4, ACAD11, ADH6, CHRD, MIA3, HNF4A, CYP4A11, RGN, TNRC6A, GOLGA6A, MASP1, PSD4, FYB2, TRIM69, ALDH8A1, PFKFB1, GOLGA1, WASH5P, PHYKPL, MIA2, AGPAT3, AGO4, PPP6R2,
DMGDH, RXRA, FHIP1B, ZCCHC2, ABAT, NADK2, IGHV1-69, APOL1, AUTS2, MMUT, SKIC2, MTND5P1, ZNF862, ACSM2A, MOGAT2, GCGR, GC, CRY2, POU5F1P3, CSAD, SEMA4G, DMD, PLEKHA6, DCAF11, CDK5RAP3,
CEP43, ALDH5A1, SLC35D1, LETMD1, SPATA13, PILRB, ATP2B2, GCKR, VAV2, GLYCTK, SLC17A4, CTD-2299I21.1, SIGLEC1, TSPAN9, RP11-404E12.1, ZNF75D, ABCA5, GNE, CYB5AP4, MST1L, PGPEP1, ZNF44, HSD17B6, THNSL2, HABP2,
STEAP3, CFH, HEMK1, GBP7, PBLD, CYP8B1, STX1B, MTND4P20, ITIH1, MFSD8, ILRUN, RUSF1, CYP4F2, ENOSF1, FETUB, IDO2, SARDH, NPIPA1, CCDC17, SCARB2, RGPD6, COL27A1, PITPNM2, IL6R

Transcription factor: STAT2 (signal transducer and activator of transcription 2)
